# cell proliferation increased WBPhenotype:0000172

Organism: Caenorhabditis elegans
Source: WormEnrichr library RNAi Phenotypes WormBase 2018
Set type: genes associated with a phenotype

Genes (102):
exc-7, mtr-4, skp-1, cdc-5L, snrp-40.2, prp-21, bcas-2, Y71G10AR.4, snrp-200, lin-35, sftb-1, prp-4, prp-8, syf-3, prp-17, hrpc-1, rnp-2, snr-5, ddx-23, prp-31, gpch-1, mog-4, let-858, prp-19, prp-3,
sfa-1, rsp-2, usp-39, mog-5, syf-1, mfap-1, atg-7, mog-2, C16C10.4, rbm-39, T01B7.13, eftu-2, prp-40, rbm-34, hrpa-1, pab-1, rack-1, prp-18, bud-31, emb-4, snr-3, lsm-6, rnp-5, lsm-7, pabp-2,
rsp-3, sqst-5, prp-9, cacn-1, smg-1, repo-1, cmd-1, ddx-15, lgg-3, rsp-4, uaf-2, plrg-1, snrp-40.1, ddx-27, Y51F10.4, rsr-2, cyn-11, syf-2, snr-7, rnp-3, snr-6, cki-1, prp-6, prp-38, K09E4.1,
snu-66, skr-1, ubl-5, gen-1, snr-4, sluh-7, snrp-3, cbp-1, mog-1, rnp-4, skr-2, snr-2, stip-1, snu-13, rgs-5, nssp-65, sap-49, ruvb-1, teg-4, lin-23, isy-1, rsr-1, mag-1, gut-2, B0336.7,
snr-1, rsp-6
